Organism: Homo sapiens
Source: miEAA, GO Annotations indirect mature

microRNAs (59):
hsa-miR-6504-3p hsa-miR-605-3p hsa-miR-223-3p hsa-miR-9-5p hsa-miR-4789-5p hsa-miR-193b-3p hsa-miR-98-5p hsa-miR-365a-3p hsa-let-7a-5p hsa-miR-4493 hsa-miR-136-5p hsa-miR-532-5p hsa-miR-1265 hsa-miR-802 hsa-miR-203a-3p hsa-miR-125a-3p hsa-miR-1-3p hsa-miR-365b-3p hsa-miR-582-5p hsa-miR-6768-5p hsa-miR-451a hsa-miR-6869-5p hsa-miR-146b-5p hsa-let-7c-5p hsa-miR-503-3p
hsa-miR-142-3p hsa-miR-5702 hsa-miR-4672 hsa-miR-423-5p hsa-miR-124-3p hsa-miR-24-3p hsa-miR-6126 hsa-miR-8070 hsa-miR-106a-5p hsa-miR-335-5p hsa-miR-26b-5p hsa-miR-155-5p hsa-let-7b-5p hsa-miR-200c-3p hsa-let-7f-5p hsa-miR-769-3p hsa-miR-552-3p hsa-miR-190a-3p hsa-miR-25-5p hsa-miR-146a-5p hsa-miR-195-3p hsa-miR-3937 hsa-miR-6864-5p hsa-miR-26a-5p hsa-miR-3152-3p
hsa-miR-107 hsa-miR-101-3p hsa-miR-340-5p hsa-miR-8080 hsa-miR-429 hsa-miR-149-5p hsa-miR-4312 hsa-miR-100-5p hsa-miR-1260b

microRNA set: positive regulation of T-helper 2 cell cytokine production (GO:2000553)
